# epilepsy with generalized tonic-clonic seizures

Organism: Xenopus tropicalis
Source: Alliance of Genome Resources disease annotations
Evidence codes: IEA electronic annotation

An adolescence-adult electroclinical syndrome starting in adolescence exhibiting generalized tonic-clonic seizures as the only seizure type.

Associated genes (6):
- kcna1 (potassium channel, voltage gated shaker related subfamily A, member 1): implicated via orthology, IEA based on Kcna1 (Rno)
- nefh (neurofilament heavy chain): marker via orthology, IEA based on NEFH (Hsa)
- lig1 (ligase I, DNA, ATP-dependent): implicated via orthology, IEA based on Lig1 (Rno)
- lgi1 (leucine-rich, glioma inactivated 1): implicated via orthology, IEA based on Lgi1 (Rno)
- kcnj10 (potassium inwardly rectifying channel subfamily J member 10): marker via orthology, IEA based on Kcnj10 (Rno)
- gabra1 (gamma-aminobutyric acid (GABA) A receptor, alpha 1): implicated via orthology, IEA based on gabra1 (Dre)

Identifier: DOID:7725
Synonyms: cryptogenic tonic-clonic epilepsies; Cryptogenic Tonic Clonic Epilepsy; Epilepsy, Tonic-Clonic; Familial Tonic-Clonic Epilepsies; Familial Tonic Clonic Epilepsy; GENERALIZED TONIC-CLONIC SEIZURES
Parent terms: is a adolescence-adult electroclinical syndrome; is a generalized epilepsy
